Disease: renal hypertension
Species: Homo sapiens
Database: Alliance of Genome Resources disease annotations
Description: Persistent high BLOOD PRESSURE due to KIDNEY DISEASES, such as those involving the renal parenchyma, the renal vasculature, or tumors that secrete RENIN.
Identifier: DOID:1073
Parent terms: is a secondary hypertension; is a kidney disease
Child terms with annotated genes: malignant hypertensive renal disease (3); benign hypertensive renal disease (1); nephrosclerosis (6); renovascular hypertension (33)
Evidence codes: IAGP association of genotype and phenotype; IDA direct assay; IEA electronic annotation; IEP expression pattern

Associated genes (20):
- MMP7 (matrix metallopeptidase 7): marker via orthology, IEA based on Mmp7 (Rno)
- CYP2J2 (cytochrome P450 family 2 subfamily J member 2): marker via orthology, IEA based on Cyp2j4 (Rno) | implicated, IDA PMID:20495177
- TIMP4 (TIMP metallopeptidase inhibitor 4): marker via orthology, IEA based on Timp4 (Rno)
- CDKN1A (cyclin dependent kinase inhibitor 1A): marker via orthology, IEA based on Cdkn1a (Rno)
- HSPA8 (heat shock protein family A (Hsp70) member 8): implicated, IAGP PMID:21475814
- MMP2 (matrix metallopeptidase 2): implicated via orthology, IEA based on Mmp2 (Rno)
- MIR214 (microRNA 214): implicated via orthology, IEA based on Mir214 (Rno)
- HMOX1 (heme oxygenase 1): implicated via orthology, IEA based on Hmox1 (Rno)
- CRP (C-reactive protein): marker via orthology, IEA based on Crp (Rno)
- IL6 (interleukin 6): marker via orthology, IEA based on Il6 (Rno)
- MMP9 (matrix metallopeptidase 9): implicated via orthology, IEA based on Mmp9 (Rno)
- NPPA (natriuretic peptide A): marker, IEP PMID:12697975 | marker via orthology, IEA based on Nppa (Rno) | implicated, IDA PMID:15241786
- TNF (tumor necrosis factor): marker via orthology, IEA based on Tnf (Rno)
- CYP2C8 (cytochrome P450 family 2 subfamily C member 8): implicated, IDA PMID:20495177
- NPPB (natriuretic peptide B): marker, IEP PMID:12697975 | marker via orthology, IEA based on Nppb (Rno)
- CAT (catalase): implicated via orthology, IEA based on Cat (Rno)
- NOS3 (nitric oxide synthase 3): implicated via orthology, IEA based on Nos3 (Rno)
- NOS2 (nitric oxide synthase 2): implicated via orthology, IEA based on Nos2 (Rno)
- MT-ND1 (mitochondrially encoded NADH dehydrogenase 1): implicated, IAGP PMID:18194667
- AGTR1 (angiotensin II receptor type 1): marker via orthology, IEA based on Agtr1a (Rno)

Further genes annotated to more specific terms (38):
EIF4G2, MAP3K7, SPP1, ACE2, CXCL10, HAVCR1, SRSF1, ACE, GJA5, SLC9A1, ADM, CMA1, PTGDS, DYRK1A, LAMA2, LCN2, CAMK2D, ADRB1, CXCR3, PTGER3, NHERF1, CCND2, AGTR2, NOS1, AVPR1A,
FN1, HDAC8, MPO, G6PD, MTHFR, GJA1, PRKG2, SLC9A3, PRL, PTGS1, REN, RELA, PDGFA
